# 18451145-Table1b

Organism: Homo sapiens
Source: Harmonizome dataset GeneSigDB Published Gene Signatures
Set type: PubMedID
Association: gene-PubMedID associations by PubMedID of publication reporting gene signature
Measurement: association by data aggregation

Genes (10):
KNL1 CKS2 SPAG5 CDKN3 KIF2C CDC20 CCNB1 CCNA2 CENPF KIFC1

Study: PMID:18451145
Link: http://genesigdb.org/genesigdb/signaturedetail.jsp?signatureId=18451145-Table1b
